Gene list: histone H3 acetylation (GO:0043966)
Species: Caenorhabditis elegans
Database: WormEnrichr library Coexpression Predicted GO Biological Process 2018
Set type: genes predicted for the term from their co-expression with genes already linked to it

Genes (49):
apc-11, ari-1.2, bir-1, bub-3, bud-31, cdk-1, cdk-7, cdl-1, cpsf-4, crn-1, cyb-1, cyn-10, dscc-1, F56F11.4, fndc-1, gut-2, H35B03.2, hel-1, K08E4.2, kbp-1, kbp-2, lin-37, lin-53, M106.7, mdf-2,
mdt-20, mis-12, mrg-1, mys-1, pcn-1, pen-2, pir-1, pmlr-1, pold-2, pqbp-1.1, ran-1, rba-1, rfc-3, rpa-2, rpb-4, rsp-6, set-1, smg-9, sna-1, snrp-3, sut-6, tsp-12, ung-1, zen-4
